# linoleic acid

Organism: Homo sapiens
Source: DSigDB
Evidence: PubChem bioassay activity

Targets (7):
- ALDH1A1 (aldehyde dehydrogenase 1 family member A1): Potency 17.7828 uM
- ALOX15 (arachidonate 15-lipoxygenase): Potency 0.1585 uM
- HPGD (15-hydroxyprostaglandin dehydrogenase): Potency 8.9125 uM
- HSPB1 (heat shock protein family B (small) member 1): Ratio Potency (uM) 36.026 uM
- NFE2L2 (NFE2 like bZIP transcription factor 2): Potency 61.1306 uM
- NR3C1 (nuclear receptor subfamily 3 group C member 1)
- PPARG (peroxisome proliferator activated receptor gamma)
